Relations of Homo sapiens HDAC9 in MSigDB transcription factor motif sets, through Pathway Commons

HDAC9 has its expression controlled by AR; BPTF; CBFA2T2; CBFA2T3; CEBPA; EGR2; EGR3; EGR4; FOXJ2; FOXM1; FOXO4; GATA1; GATA3; JUN; MEF2A; MYOD1; PAX2; PBX1; POU1F1; POU2F1; POU3F2; REPIN1; RFX1; RORA; SOX9.
HDAC9 has its expression controlled by STAT1; TBP; TCF3; TFCP2; ZEB1.